microRNA set: apical part of cell (GO:0045177)
Species: Homo sapiens
Database: miEAA, GO Annotations mature

microRNAs (1):
hsa-miR-181a-5p
